Organism: Homo sapiens
Source: Harmonizome dataset CTD Gene-Chemical Interactions
Set type: chemical
Association: gene-chemical associations by manual literature curation
Measurement: association by literature curation

Genes (10):
- CYP2E1 (cytochrome P450 family 2 subfamily E member 1)
- FN1 (fibronectin 1)
- IL2 (interleukin 2)
- IL4 (interleukin 4)
- LOX (lysyl oxidase)
- MAPK1 (mitogen-activated protein kinase 1)
- MAPK3 (mitogen-activated protein kinase 3)
- NOS2 (nitric oxide synthase 2)
- TNF (tumor necrosis factor)
- TP53 (tumor protein p53)

Set: S-ethyl glutathione
Link: http://ctdbase.org/detail.go?type=chem&acc=C042431
